# precorrin-6A reductase activity

Organism: Pseudomonas aeruginosa PAO1
Source: Gene Ontology annotations
Aspect: molecular function
Evidence codes: IEA electronic annotation

Catalysis of the reaction: precorrin-6B + NADP+ = precorrin-6A + NADPH + H+.

Genes annotated directly (1):
- PA2909 (cobalt-precorrin-6x reductase): enables, IEA

Identifier: GO:0016994
Synonyms: precorrin-6X reductase activity
Parent terms: is a oxidoreductase activity, acting on the CH-CH group of donors, NAD or NADP as acceptor
